Organism: Homo sapiens
Source: Harmonizome dataset Rummagene Transcription Factor Associations 2026
Set type: transcription factor
Association: gene-transcription factor associations from automated text-mining of biomedical literature
Measurement: association by text-mining

Genes (42):
- ABTB2 (ankyrin repeat and BTB domain containing 2)
- AKR1C3 (aldo-keto reductase family 1 member C3)
- CABYR (calcium binding tyrosine phosphorylation regulated)
- CASP10 (caspase 10)
- CCDC148 (coiled-coil domain containing 148)
- CDO1 (cysteine dioxygenase type 1)
- CNRIP1 (cannabinoid receptor interacting protein 1)
- DLK2 (delta like non-canonical Notch ligand 2)
- DYNLT3 (dynein light chain Tctex-type 3)
- EDA (ectodysplasin A)
- EEPD1 (endonuclease/exonuclease/phosphatase family domain containing 1)
- FUT4 (fucosyltransferase 4)
- FXYD6 (FXYD domain containing ion transport regulator 6)
- GAB3 (GRB2 associated binding protein 3)
- HSPA4L (heat shock protein family A (Hsp70) member 4 like)
- KAT2B (lysine acetyltransferase 2B)
- KCNC4 (potassium voltage-gated channel subfamily C member 4)
- MAN1C1 (mannosidase alpha class 1C member 1)
- MAP3K7CL (MAP3K7 C-terminal like)
- MCIDAS (multiciliate differentiation and DNA synthesis associated cell cycle protein)
- MEGF11 (multiple EGF like domains 11)
- MMP10 (matrix metallopeptidase 10)
- MORC4 (MORC family CW-type zinc finger 4)
- MTSS1 (MTSS I-BAR domain containing 1)
- MYO7A (myosin VIIA)
- NDRG2 (NDRG family member 2)
- OSGIN2 (oxidative stress induced growth inhibitor family member 2)
- PDE6A (phosphodiesterase 6A)
- PLEKHA7 (pleckstrin homology domain containing A7)
- PRKCA (protein kinase C alpha)
- REEP2 (receptor accessory protein 2)
- RHBDL3 (rhomboid like 3)
- RNF157 (ring finger protein 157)
- SEMA3G (semaphorin 3G)
- SEPTIN4 (septin 4)
- SERINC5 (serine incorporator 5)
- SLC19A3 (solute carrier family 19 member 3)
- SPATA20 (spermatogenesis associated 20)
- STEAP3 (STEAP3 metalloreductase)
- TMEM144 (transmembrane protein 144)
- YPEL2 (yippee like 2)
- ZCCHC12 (zinc finger CCHC-type containing 12)

Gene list: PMC12171002-jcav16p2578s1.pdf-126-NR2F2_NR2F2
Study: PMC12171002
